Gene set: abnormal igg2a level
Species: Mus musculus (genes given as human orthologs)
Database: Harmonizome dataset MPO Gene-Phenotype Associations
Description: deviation from the normal levels of immunoglobulin class G2a level (Mammalian Phenotype Ontology, MP_0020176)
Link: http://www.informatics.jax.org/searches/Phat.cgi?id=MP:0020176
Set type: phenotype
Association: gene-phenotype associations from phenotyping studies of knockout mice
Measurement: association by various assays depending on phenotype

Genes (128):
CYLD CD40 TNF ICOS FASLG IGHG1 CCR7 FYN FNIP1 TNFSF10 GIMAP1-GIMAP5 CARD11 RO60 IL21R TICAM1 BCL6 SYK IL25 IGHM ITPKB PTPN22 ZC3H12A NOS2 IFNG INPP5D
IL17F IL2 TNFSF15 RETNLB SASH3 MYBL1 LTB TYK2 FLG BANK1 VAV1 HAX1 TNIP1 CD36 CR2 IL10 JAK1 DHRS4 SPPL2A RNF168 IL13RA2 NIPAL3 IL6 TLR8 PTGS2
DUSP4 FCER1G B3GNT5 MAP3K8 CD22 REL CD28 ATF3 IFNAR2 PSTPIP2 NPY1R TNFRSF13C PTPRC RASGRP3 BCL3 UNC93B1 PVR TIPE2 STAT6 LAX1 BACH2 FAS SIAE IL23A RFTN1
BTLA AICDA CH25H ITFG2 TNFRSF21 SH2D1A IL17A IL4R TNFSF13 PKN1 DLK1 TYROBP RIPK2 SKAP2 PDCD1LG2 TIMD4 ATM NFATC1 ICOSLG CD19 CCR1 CD180 CD274 IL6ST HOXC4
CD83 LCK RCAN1 AVPR1A FCGR2B TLR7 IKZF3 IL13 LTA PIK3CD MAVS IRF2 POU2AF1 IFNGR1 TNFRSF9 SPIB NFKB2 IL4 IL2RA TANK HSD17B11 CD69 SIGLEC10 TCIRG1 MAP4K3
GCNT3 ASH1L CXCL10
